voltage-gated sodium channel activity involved in Purkinje myocyte action potential
Bos taurus, Gene Ontology annotations

Enables the transmembrane transfer of a sodium ion by a voltage-gated channel through the plasma membrane of a Purkinje myocyte contributing to the depolarization phase of an action potential. A voltage-gated channel is a channel whose open state is dependent on the voltage across the membrane in which it is embedded.

Identifier: GO:0086062
Parent terms: is a voltage-gated sodium channel activity involved in cardiac muscle cell action potential
Aspect: molecular function
Evidence codes: IEA electronic annotation

Genes annotated directly (1):
- SCN5A (sodium voltage-gated channel alpha subunit 5): enables, IEA
